Organism: Mus musculus
Source: MSigDB 2026.2.Mm, GO biological process

Members (13):
Adora1 Atad1 Drd2 Drd3 Grik1 Grik2 Grik3 Htr1b Htr2a Mdga2 Myo5a Pla2g6 Prkn

Gene set: GOBP_NEGATIVE_REGULATION_OF_SYNAPTIC_TRANSMISSION_GLUTAMATERGIC
negative regulation of synaptic transmission, glutamatergic
Exact source: GO:0051967
